TNFSF11
Homo sapiens, miEAA, miRTarBase mature

microRNAs (3):
- hsa-miR-181b-5p
- hsa-miR-106b-5p
- hsa-miR-18a-5p
